Organism: Mus musculus
Source: Enrichr library MGI Mammalian Phenotype 2017
Set type: genes associated with a phenotype

Genes (28):
- Pgr (progesterone receptor)
- Gsn (gelsolin)
- Stat1 (signal transducer and activator of transcription 1)
- Frzb (frizzled-related protein)
- THUMPD3-AS1
- Thra (thyroid hormone receptor alpha)
- Mstn (myostatin)
- Col2a1 (collagen, type II, alpha 1)
- Lrrk1 (leucine-rich repeat kinase 1)
- Adipoq (adiponectin, C1Q and collagen domain containing)
- Gsk3b (glycogen synthase kinase 3 beta)
- Ager (advanced glycosylation end product-specific receptor)
- Apoe (apolipoprotein E)
- Hivep3 (human immunodeficiency virus type I enhancer binding protein 3)
- Pcolce (procollagen C-endopeptidase enhancer protein)
- Itgb3 (integrin beta 3)
- Nos3 (nitric oxide synthase 3, endothelial cell)
- Smurf1 (SMAD specific E3 ubiquitin protein ligase 1)
- Thrb (thyroid hormone receptor beta)
- Igf2 (insulin-like growth factor 2)
- Clec2d (C-type lectin domain family 2, member d)
- Pthlh (parathyroid hormone-like peptide)
- Bglap (bone gamma carboxyglutamate protein)
- Thbs2 (thrombospondin 2)
- Vcp (valosin containing protein)
- Ccn3 (cellular communication network factor 3)
- Sost (sclerostin)
- Pth (parathyroid hormone)

Gene list: MP:0004148 increased compact bone thickness
